# palmitoyl hydrolase activity

Organism: Candida parapsilosis CDC317
Source: Gene Ontology annotations
Aspect: molecular function
Evidence codes: IEA electronic annotation

Catalysis of a hydrolase reaction that removes a palmitoyl moiety from some substrate.

Genes annotated directly (1):
- CPAR2_104150 (uncharacterized protein): enables, IEA

Identifier: GO:0098599
Parent terms: is a hydrolase activity
